Organism: Homo sapiens
Source: Harmonizome dataset Phosphosite Textmining Biological Term Annotations
Set type: biological term
Association: protein-biological term associations by occurrence of biological term in abstracts of publications describing phosphosite on protein
Measurement: association by text-mining

Genes (57):
ADAM17 AKT1 AKT2 BAD BANP BCL10 CAMK2A CFLAR CHUK DAXX EIF2S1 EIF4EBP1 FOXA2 H3C1 HNRNPA1 HSF1 ICAM1 IKBKB IRS1 JAK1 JUN MAP3K3 MAP3K8 MAPK1 MAPK3
MAPK7 MAPK9 MYL9 NFKB1 NFKBIA PAK1 PLA2G4A PLN POLR2A PPARGC1A PRKCZ PXN RASSF1 RBM4 REL RELA RELB RPS6 RPS6KA5 RPS6KB1 SFPQ SOCS3 STAT1 TAB1 TAB2
TAB3 TNFAIP1 TP53 TP63 TRAF2 TSC1 ZFP36

Gene set: tnfalpha
